# mestome sheath, leaf (part 2 of 2)

Organism: Oryza sativa
Source: Plant Cell Marker DataBase
Tissue: leaf

Markers, scrna-seq evidence, continued:
LOC_Os05g03620, LOC_Os05g03770, LOC_Os05g03960, LOC_Os05g04000, LOC_Os05g04150, LOC_Os05g04170, LOC_Os05g04210, LOC_Os05g04340, LOC_Os05g04380, LOC_Os05g04490, LOC_Os05g04510, LOC_Os05g04520, LOC_Os05g04550, LOC_Os05g04620, LOC_Os05g04630, LOC_Os05g04700, LOC_Os05g05080, LOC_Os05g05100, LOC_Os05g05280, LOC_Os05g05290, LOC_Os05g05670, LOC_Os05g05680, LOC_Os05g05780, LOC_Os05g05830, LOC_Os05g06110,
LOC_Os05g06320, LOC_Os05g06399, LOC_Os05g06440, LOC_Os05g06990, LOC_Os05g07060, LOC_Os05g07090, LOC_Os05g07120, LOC_Os05g07632, LOC_Os05g07650, LOC_Os05g07690, LOC_Os05g07940, LOC_Os05g08420, LOC_Os05g08554, LOC_Os05g08610, LOC_Os05g08730, LOC_Os05g08900, LOC_Os05g08920, LOC_Os05g08960, LOC_Os05g09280, LOC_Os05g09400, LOC_Os05g09440, LOC_Os05g09500, LOC_Os05g09580, LOC_Os05g09704, LOC_Os05g09740,
LOC_Os05g10210, LOC_Os05g10414, LOC_Os05g10620, LOC_Os05g10650, LOC_Os05g10670, LOC_Os05g11120, LOC_Os05g11560, LOC_Os05g11610, LOC_Os05g12481, LOC_Os05g12670, LOC_Os05g13620, LOC_Os05g13810, LOC_Os05g13904, LOC_Os05g14180, LOC_Os05g14240, LOC_Os05g15230, LOC_Os05g15300, LOC_Os05g15630, LOC_Os05g15770, LOC_Os05g16054, LOC_Os05g16824, LOC_Os05g19150, LOC_Os05g19280, LOC_Os05g20050, LOC_Os05g20100,
LOC_Os05g22940, LOC_Os05g23130, LOC_Os05g24000, LOC_Os05g24601, LOC_Os05g24780, LOC_Os05g25180, LOC_Os05g25194, LOC_Os05g25850, LOC_Os05g26820, LOC_Os05g26954, LOC_Os05g27100, LOC_Os05g27340, LOC_Os05g27660, LOC_Os05g27730, LOC_Os05g27780, LOC_Os05g27790, LOC_Os05g27950, LOC_Os05g28480, LOC_Os05g28520, LOC_Os05g28730, LOC_Os05g28740, LOC_Os05g29030, LOC_Os05g30500, LOC_Os05g30510, LOC_Os05g30750,
LOC_Os05g30900, LOC_Os05g30940, LOC_Os05g31670, LOC_Os05g32110, LOC_Os05g32150, LOC_Os05g32220, LOC_Os05g32320, LOC_Os05g32474, LOC_Os05g32630, LOC_Os05g32670, LOC_Os05g32860, LOC_Os05g32970, LOC_Os05g33040, LOC_Os05g33210, LOC_Os05g33240, LOC_Os05g33270, LOC_Os05g33290, LOC_Os05g33300, LOC_Os05g33360, LOC_Os05g33380, LOC_Os05g33430, LOC_Os05g33510, LOC_Os05g33550, LOC_Os05g33570, LOC_Os05g33600,
LOC_Os05g33810, LOC_Os05g33880, LOC_Os05g34150, LOC_Os05g34180, LOC_Os05g34220, LOC_Os05g34260, LOC_Os05g34650, LOC_Os05g34710, LOC_Os05g34760, LOC_Os05g34770, LOC_Os05g34830, LOC_Os05g35170, LOC_Os05g35260, LOC_Os05g35290, LOC_Os05g35340, LOC_Os05g35460, LOC_Os05g35740, LOC_Os05g35800, LOC_Os05g35970, LOC_Os05g36270, LOC_Os05g36280, LOC_Os05g36290, LOC_Os05g36320, LOC_Os05g36340, LOC_Os05g37130,
LOC_Os05g37390, LOC_Os05g37460, LOC_Os05g37660, LOC_Os05g37820, LOC_Os05g37950, LOC_Os05g37970, LOC_Os05g38040, LOC_Os05g38250, LOC_Os05g38264, LOC_Os05g38290, LOC_Os05g38350, LOC_Os05g38520, LOC_Os05g38530, LOC_Os05g38630, LOC_Os05g38640, LOC_Os05g38660, LOC_Os05g38860, LOC_Os05g38880, LOC_Os05g39320, LOC_Os05g39670, LOC_Os05g39680, LOC_Os05g39720, LOC_Os05g39730, LOC_Os05g39930, LOC_Os05g39960,
LOC_Os05g39990, LOC_Os05g40300, LOC_Os05g40410, LOC_Os05g40630, LOC_Os05g40770, LOC_Os05g40950, LOC_Os05g40980, LOC_Os05g41030, LOC_Os05g41180, LOC_Os05g41220, LOC_Os05g41240, LOC_Os05g41440, LOC_Os05g41450, LOC_Os05g41460, LOC_Os05g41590, LOC_Os05g41610, LOC_Os05g41620, LOC_Os05g41640, LOC_Os05g41780, LOC_Os05g41900, LOC_Os05g41930, LOC_Os05g41990, LOC_Os05g42000, LOC_Os05g42190, LOC_Os05g42330,
LOC_Os05g42424, LOC_Os05g43040, LOC_Os05g43230, LOC_Os05g43252, LOC_Os05g43360, LOC_Os05g44050, LOC_Os05g44130, LOC_Os05g44270, LOC_Os05g44300, LOC_Os05g44340, LOC_Os05g44810, LOC_Os05g44922, LOC_Os05g45020, LOC_Os05g45030, LOC_Os05g45100, LOC_Os05g45410, LOC_Os05g45420, LOC_Os05g45440, LOC_Os05g45450, LOC_Os05g45490, LOC_Os05g45840, LOC_Os05g45950, LOC_Os05g46020, LOC_Os05g46200, LOC_Os05g46210,
LOC_Os05g46230, LOC_Os05g46340, LOC_Os05g46450, LOC_Os05g46460, LOC_Os05g46490, LOC_Os05g46720, LOC_Os05g46750, LOC_Os05g46830, LOC_Os05g46840, LOC_Os05g46890, LOC_Os05g47530, LOC_Os05g47580, LOC_Os05g47670, LOC_Os05g47730, LOC_Os05g47960, LOC_Os05g48160, LOC_Os05g48330, LOC_Os05g48590, LOC_Os05g48630, LOC_Os05g48690, LOC_Os05g48800, LOC_Os05g48810, LOC_Os05g48900, LOC_Os05g49050, LOC_Os05g49080,
LOC_Os05g49140, LOC_Os05g49270, LOC_Os05g49290, LOC_Os05g49320, LOC_Os05g49350, LOC_Os05g49410, LOC_Os05g49420, LOC_Os05g49430, LOC_Os05g49680, LOC_Os05g50180, LOC_Os05g50190, LOC_Os05g50510, LOC_Os05g50560, LOC_Os05g50570, LOC_Os05g50710, LOC_Os05g50910, LOC_Os05g51130, LOC_Os05g51150, LOC_Os05g51160, LOC_Os05g51420, LOC_Os05g51470, LOC_Os05g51540, LOC_Os05g51670, LOC_Os05g51754, LOC_Os06g01210,
LOC_Os06g01350, LOC_Os06g01630, LOC_Os06g01680, LOC_Os06g01700, LOC_Os06g01990, LOC_Os06g02130, LOC_Os06g02144, LOC_Os06g02370, LOC_Os06g02420, LOC_Os06g02440, LOC_Os06g03514, LOC_Os06g03520, LOC_Os06g03580, LOC_Os06g03600, LOC_Os06g03640, LOC_Os06g03660, LOC_Os06g03690, LOC_Os06g03760, LOC_Os06g03810, LOC_Os06g03940, LOC_Os06g04020, LOC_Os06g04030, LOC_Os06g04210, LOC_Os06g04220, LOC_Os06g04270,
LOC_Os06g04390, LOC_Os06g04460, LOC_Os06g04470, LOC_Os06g04500, LOC_Os06g04540, LOC_Os06g04650, LOC_Os06g04800, LOC_Os06g04880, LOC_Os06g04889, LOC_Os06g04940, LOC_Os06g04990, LOC_Os06g05000, LOC_Os06g05010, LOC_Os06g05020, LOC_Os06g05060, LOC_Os06g05080, LOC_Os06g05100, LOC_Os06g05120, LOC_Os06g05130, LOC_Os06g05400, LOC_Os06g05430, LOC_Os06g05440, LOC_Os06g05470, LOC_Os06g05480, LOC_Os06g05510,
LOC_Os06g05520, LOC_Os06g05670, LOC_Os06g05730, LOC_Os06g05880, LOC_Os06g05930, LOC_Os06g06090, LOC_Os06g06115, LOC_Os06g06160, LOC_Os06g06250, LOC_Os06g06470, LOC_Os06g06780, LOC_Os06g06910, LOC_Os06g07000, LOC_Os06g07030, LOC_Os06g07070, LOC_Os06g07100, LOC_Os06g07140, LOC_Os06g07200, LOC_Os06g07210, LOC_Os06g07230, LOC_Os06g07240, LOC_Os06g07560, LOC_Os06g07580, LOC_Os06g07600, LOC_Os06g07630,
LOC_Os06g07780, LOC_Os06g07820, LOC_Os06g07830, LOC_Os06g08080, LOC_Os06g08090, LOC_Os06g08140, LOC_Os06g08480, LOC_Os06g08540, LOC_Os06g08640, LOC_Os06g08670, LOC_Os06g09270, LOC_Os06g09450, LOC_Os06g09540, LOC_Os06g09570, LOC_Os06g09679, LOC_Os06g09910, LOC_Os06g10020, LOC_Os06g10040, LOC_Os06g10050, LOC_Os06g10160, LOC_Os06g10520, LOC_Os06g10620, LOC_Os06g10650, LOC_Os06g10890, LOC_Os06g11030,
LOC_Os06g11130, LOC_Os06g11170, LOC_Os06g11260, LOC_Os06g11290, LOC_Os06g11490, LOC_Os06g11510, LOC_Os06g11520, LOC_Os06g11610, LOC_Os06g11980, LOC_Os06g12170, LOC_Os06g12220, LOC_Os06g12230, LOC_Os06g12410, LOC_Os06g12560, LOC_Os06g12690, LOC_Os06g12790, LOC_Os06g13080, LOC_Os06g13100, LOC_Os06g13180, LOC_Os06g13220, LOC_Os06g13680, LOC_Os06g13810, LOC_Os06g13820, LOC_Os06g13870, LOC_Os06g13880,
LOC_Os06g13940, LOC_Os06g14370, LOC_Os06g14406, LOC_Os06g14510, LOC_Os06g14750, LOC_Os06g14780, LOC_Os06g15360, LOC_Os06g15370, LOC_Os06g15400, LOC_Os06g15760, LOC_Os06g16350, LOC_Os06g16420, LOC_Os06g16919, LOC_Os06g17020, LOC_Os06g17390, LOC_Os06g18000, LOC_Os06g18140, LOC_Os06g19444, LOC_Os06g19680, LOC_Os06g19690, LOC_Os06g19730, LOC_Os06g19750, LOC_Os06g20340, LOC_Os06g20400, LOC_Os06g20820,
LOC_Os06g20960, LOC_Os06g21590, LOC_Os06g22380, LOC_Os06g22394, LOC_Os06g22650, LOC_Os06g22690, LOC_Os06g22870, LOC_Os06g23440, LOC_Os06g29220, LOC_Os06g29810, LOC_Os06g30370, LOC_Os06g30950, LOC_Os06g32980, LOC_Os06g32990, LOC_Os06g34450, LOC_Os06g34790, LOC_Os06g34840, LOC_Os06g35410, LOC_Os06g35560, LOC_Os06g35650, LOC_Os06g35814, LOC_Os06g35970, LOC_Os06g36070, LOC_Os06g36380, LOC_Os06g36390,
LOC_Os06g36400, LOC_Os06g36490, LOC_Os06g36560, LOC_Os06g36670, LOC_Os06g36990, LOC_Os06g37620, LOC_Os06g38294, LOC_Os06g38660, LOC_Os06g38764, LOC_Os06g38940, LOC_Os06g38960, LOC_Os06g39240, LOC_Os06g39370, LOC_Os06g39390, LOC_Os06g39470, LOC_Os06g39708, LOC_Os06g39712, LOC_Os06g39718, LOC_Os06g39880, LOC_Os06g39912, LOC_Os06g40050, LOC_Os06g40120, LOC_Os06g40170, LOC_Os06g40415, LOC_Os06g40630,
LOC_Os06g40650, LOC_Os06g40720, LOC_Os06g41120, LOC_Os06g41770, LOC_Os06g42430, LOC_Os06g43030, LOC_Os06g43140, LOC_Os06g43620, LOC_Os06g43850, LOC_Os06g43860, LOC_Os06g43900, LOC_Os06g43930, LOC_Os06g44010, LOC_Os06g44034, LOC_Os06g44060, LOC_Os06g44140, LOC_Os06g44170, LOC_Os06g44210, LOC_Os06g44250, LOC_Os06g44310, LOC_Os06g44500, LOC_Os06g44620, LOC_Os06g44890, LOC_Os06g45060, LOC_Os06g45090,
LOC_Os06g45140, LOC_Os06g45184, LOC_Os06g45510, LOC_Os06g45660, LOC_Os06g45890, LOC_Os06g46060, LOC_Os06g46372, LOC_Os06g46410, LOC_Os06g46820, LOC_Os06g46900, LOC_Os06g46930, LOC_Os06g46950, LOC_Os06g47200, LOC_Os06g47230, LOC_Os06g47294, LOC_Os06g47300, LOC_Os06g47350, LOC_Os06g47544, LOC_Os06g47620, LOC_Os06g47640, LOC_Os06g47650, LOC_Os06g47770, LOC_Os06g47800, LOC_Os06g47850, LOC_Os06g47970,
LOC_Os06g48030, LOC_Os06g48040, LOC_Os06g48160, LOC_Os06g48180, LOC_Os06g48200, LOC_Os06g48320, LOC_Os06g48350, LOC_Os06g48590, LOC_Os06g48600, LOC_Os06g48720, LOC_Os06g48750, LOC_Os06g49030, LOC_Os06g49320, LOC_Os06g49340, LOC_Os06g49640, LOC_Os06g49660, LOC_Os06g49700, LOC_Os06g49770, LOC_Os06g49780, LOC_Os06g50000, LOC_Os06g50040, LOC_Os06g50050, LOC_Os06g50070, LOC_Os06g50230, LOC_Os06g50380,
LOC_Os06g50420, LOC_Os06g50650, LOC_Os06g50920, LOC_Os06g50940, LOC_Os06g50950, LOC_Os06g51060, LOC_Os06g51070, LOC_Os06g51150, LOC_Os06g51260, LOC_Os06g51390, LOC_Os06g51480, LOC_Os06g51510, LOC_Os07g01300, LOC_Os07g01660, LOC_Os07g01904, LOC_Os07g01990, LOC_Os07g02090, LOC_Os07g02350, LOC_Os07g02460, LOC_Os07g02850, LOC_Os07g03319, LOC_Os07g03467, LOC_Os07g03580, LOC_Os07g03590, LOC_Os07g03600,
LOC_Os07g03810, LOC_Os07g03820, LOC_Os07g04180, LOC_Os07g04530, LOC_Os07g04930, LOC_Os07g04950, LOC_Os07g04960, LOC_Os07g05470, LOC_Os07g05480, LOC_Os07g05620, LOC_Os07g05830, LOC_Os07g05880, LOC_Os07g05940, LOC_Os07g05950, LOC_Os07g06550, LOC_Os07g06590, LOC_Os07g06620, LOC_Os07g06830, LOC_Os07g06850, LOC_Os07g06990, LOC_Os07g07000, LOC_Os07g07340, LOC_Os07g07440, LOC_Os07g07470, LOC_Os07g07550,
LOC_Os07g07790, LOC_Os07g07860, LOC_Os07g07920, LOC_Os07g07930, LOC_Os07g08030, LOC_Os07g08340, LOC_Os07g08410, LOC_Os07g08460, LOC_Os07g08710, LOC_Os07g08760, LOC_Os07g08790, LOC_Os07g08890, LOC_Os07g08934, LOC_Os07g08960, LOC_Os07g09060, LOC_Os07g09140, LOC_Os07g09600, LOC_Os07g09670, LOC_Os07g09800, LOC_Os07g10150, LOC_Os07g10256, LOC_Os07g10460, LOC_Os07g10610, LOC_Os07g11300, LOC_Os07g12340,
LOC_Os07g12390, LOC_Os07g12510, LOC_Os07g12730, LOC_Os07g12890, LOC_Os07g13270, LOC_Os07g13810, LOC_Os07g13834, LOC_Os07g13969, LOC_Os07g14150, LOC_Os07g14650, LOC_Os07g15880, LOC_Os07g15959, LOC_Os07g16364, LOC_Os07g16970, LOC_Os07g18750, LOC_Os07g19060, LOC_Os07g19210, LOC_Os07g22350, LOC_Os07g22504, LOC_Os07g22710, LOC_Os07g23550, LOC_Os07g23570, LOC_Os07g23640, LOC_Os07g23660, LOC_Os07g25420,
LOC_Os07g25430, LOC_Os07g26000, LOC_Os07g26110, LOC_Os07g26440, LOC_Os07g26490, LOC_Os07g26550, LOC_Os07g26690, LOC_Os07g26700, LOC_Os07g27320, LOC_Os07g27810, LOC_Os07g28280, LOC_Os07g28400, LOC_Os07g28610, LOC_Os07g28644, LOC_Os07g28850, LOC_Os07g29450, LOC_Os07g29750, LOC_Os07g29794, LOC_Os07g30020, LOC_Os07g30970, LOC_Os07g31130, LOC_Os07g31390, LOC_Os07g31460, LOC_Os07g31490, LOC_Os07g32010,
LOC_Os07g32340, LOC_Os07g32380, LOC_Os07g32680, LOC_Os07g32800, LOC_Os07g33110, LOC_Os07g33240, LOC_Os07g33270, LOC_Os07g33280, LOC_Os07g33300, LOC_Os07g33660, LOC_Os07g33670, LOC_Os07g33780, LOC_Os07g34589, LOC_Os07g34620, LOC_Os07g34730, LOC_Os07g34940, LOC_Os07g35310, LOC_Os07g35410, LOC_Os07g35740, LOC_Os07g35770, LOC_Os07g36080, LOC_Os07g36170, LOC_Os07g36210, LOC_Os07g36410, LOC_Os07g36490,
LOC_Os07g36570, LOC_Os07g36590, LOC_Os07g36600, LOC_Os07g36800, LOC_Os07g37030, LOC_Os07g37110, LOC_Os07g37220, LOC_Os07g37240, LOC_Os07g37250, LOC_Os07g37420, LOC_Os07g37550, LOC_Os07g37650, LOC_Os07g37740, LOC_Os07g37850, LOC_Os07g37890, LOC_Os07g38090, LOC_Os07g38170, LOC_Os07g38230, LOC_Os07g38260, LOC_Os07g38300, LOC_Os07g38370, LOC_Os07g38380, LOC_Os07g38420, LOC_Os07g38430, LOC_Os07g38620,
LOC_Os07g38840, LOC_Os07g38960, LOC_Os07g39220, LOC_Os07g39310, LOC_Os07g39350, LOC_Os07g39470, LOC_Os07g39510, LOC_Os07g39530, LOC_Os07g39720, LOC_Os07g39810, LOC_Os07g39870, LOC_Os07g39880, LOC_Os07g40250, LOC_Os07g40290, LOC_Os07g40550, LOC_Os07g40630, LOC_Os07g40640, LOC_Os07g40850, LOC_Os07g40860, LOC_Os07g40870, LOC_Os07g40890, LOC_Os07g40910, LOC_Os07g40940, LOC_Os07g41070, LOC_Os07g41280,
LOC_Os07g41360, LOC_Os07g41370, LOC_Os07g41460, LOC_Os07g41590, LOC_Os07g41694, LOC_Os07g42200, LOC_Os07g42380, LOC_Os07g42520, LOC_Os07g42590, LOC_Os07g42626, LOC_Os07g42640, LOC_Os07g42890, LOC_Os07g42960, LOC_Os07g43070, LOC_Os07g43290, LOC_Os07g43740, LOC_Os07g43770, LOC_Os07g43890, LOC_Os07g43940, LOC_Os07g43970, LOC_Os07g44060, LOC_Os07g44180, LOC_Os07g44250, LOC_Os07g44280, LOC_Os07g44290,
LOC_Os07g44310, LOC_Os07g44330, LOC_Os07g44350, LOC_Os07g44610, LOC_Os07g44650, LOC_Os07g44710, LOC_Os07g44790, LOC_Os07g44890, LOC_Os07g44950, LOC_Os07g45060, LOC_Os07g45320, LOC_Os07g46340, LOC_Os07g46380, LOC_Os07g46390, LOC_Os07g46430, LOC_Os07g46450, LOC_Os07g46480, LOC_Os07g46852, LOC_Os07g46910, LOC_Os07g47030, LOC_Os07g47100, LOC_Os07g47110, LOC_Os07g47210, LOC_Os07g47360, LOC_Os07g47460,
LOC_Os07g47510, LOC_Os07g47580, LOC_Os07g47620, LOC_Os07g47640, LOC_Os07g47660, LOC_Os07g47670, LOC_Os07g47700, LOC_Os07g47790, LOC_Os07g47990, LOC_Os07g48010, LOC_Os07g48130, LOC_Os07g48280, LOC_Os07g48290, LOC_Os07g48310, LOC_Os07g48460, LOC_Os07g48510, LOC_Os07g48620, LOC_Os07g48710, LOC_Os07g48770, LOC_Os07g48820, LOC_Os07g48830, LOC_Os07g48900, LOC_Os07g49114, LOC_Os07g49270, LOC_Os07g49330,
LOC_Os07g49400, LOC_Os07g49480, LOC_Os08g01220, LOC_Os08g01290, LOC_Os08g01310, LOC_Os08g01370, LOC_Os08g01380, LOC_Os08g01620, LOC_Os08g01670, LOC_Os08g01880, LOC_Os08g01910, LOC_Os08g02030, LOC_Os08g02120, LOC_Os08g02140, LOC_Os08g02230, LOC_Os08g02340, LOC_Os08g02400, LOC_Os08g02420, LOC_Os08g02690, LOC_Os08g02700, LOC_Os08g03290, LOC_Os08g03420, LOC_Os08g03450, LOC_Os08g03579, LOC_Os08g03600,
LOC_Os08g03640, LOC_Os08g03870, LOC_Os08g04110, LOC_Os08g04130, LOC_Os08g04180, LOC_Os08g04230, LOC_Os08g04310, LOC_Os08g04350, LOC_Os08g04360, LOC_Os08g04390, LOC_Os08g04420, LOC_Os08g04460, LOC_Os08g04470, LOC_Os08g04800, LOC_Os08g04830, LOC_Os08g04840, LOC_Os08g05550, LOC_Os08g05570, LOC_Os08g05890, LOC_Os08g06010, LOC_Os08g06100, LOC_Os08g06140, LOC_Os08g06210, LOC_Os08g06280, LOC_Os08g06430,
LOC_Os08g06540, LOC_Os08g06550, LOC_Os08g07620, LOC_Os08g07830, LOC_Os08g08190, LOC_Os08g09010, LOC_Os08g09060, LOC_Os08g09200, LOC_Os08g09240, LOC_Os08g09250, LOC_Os08g09340, LOC_Os08g10020, LOC_Os08g10100, LOC_Os08g10450, LOC_Os08g10608, LOC_Os08g13280, LOC_Os08g13430, LOC_Os08g13710, LOC_Os08g13920, LOC_Os08g14440, LOC_Os08g14490, LOC_Os08g14570, LOC_Os08g14580, LOC_Os08g14640, LOC_Os08g15170,
LOC_Os08g15296, LOC_Os08g15322, LOC_Os08g15650, LOC_Os08g16050, LOC_Os08g16480, LOC_Os08g16790, LOC_Os08g16830, LOC_Os08g17600, LOC_Os08g17650, LOC_Os08g18044, LOC_Os08g19670, LOC_Os08g19830, LOC_Os08g20680, LOC_Os08g22864, LOC_Os08g23810, LOC_Os08g24790, LOC_Os08g25010, LOC_Os08g25460, LOC_Os08g25590, LOC_Os08g25720, LOC_Os08g26870, LOC_Os08g27850, LOC_Os08g28710, LOC_Os08g29520, LOC_Os08g29570,
LOC_Os08g29660, LOC_Os08g29669, LOC_Os08g30730, LOC_Os08g30790, LOC_Os08g31090, LOC_Os08g31280, LOC_Os08g31410, LOC_Os08g31810, LOC_Os08g31860, LOC_Os08g31940, LOC_Os08g31950, LOC_Os08g32850, LOC_Os08g32980, LOC_Os08g33100, LOC_Os08g33370, LOC_Os08g33380, LOC_Os08g33440, LOC_Os08g33710, LOC_Os08g34140, LOC_Os08g34150, LOC_Os08g34210, LOC_Os08g34290, LOC_Os08g34580, LOC_Os08g34650, LOC_Os08g34790,
LOC_Os08g35160, LOC_Os08g35190, LOC_Os08g35420, LOC_Os08g35480, LOC_Os08g35710, LOC_Os08g35760, LOC_Os08g36170, LOC_Os08g36840, LOC_Os08g36910, LOC_Os08g36970, LOC_Os08g37300, LOC_Os08g37370, LOC_Os08g37490, LOC_Os08g37605, LOC_Os08g37680, LOC_Os08g37760, LOC_Os08g37790, LOC_Os08g37800, LOC_Os08g38710, LOC_Os08g38880, LOC_Os08g38900, LOC_Os08g38910, LOC_Os08g38960, LOC_Os08g39080, LOC_Os08g39300,
LOC_Os08g39730, LOC_Os08g40110, LOC_Os08g40150, LOC_Os08g40160, LOC_Os08g40180, LOC_Os08g40190, LOC_Os08g40200, LOC_Os08g40420, LOC_Os08g40620, LOC_Os08g40680, LOC_Os08g40690, LOC_Os08g40790, LOC_Os08g41270, LOC_Os08g41290, LOC_Os08g41340, LOC_Os08g41780, LOC_Os08g42000, LOC_Os08g42370, LOC_Os08g42400, LOC_Os08g42420, LOC_Os08g42440, LOC_Os08g42490, LOC_Os08g42550, LOC_Os08g42570, LOC_Os08g42800,
LOC_Os08g43210, LOC_Os08g43320, LOC_Os08g43470, LOC_Os08g43550, LOC_Os08g43670, LOC_Os08g44190, LOC_Os08g44200, LOC_Os08g44210, LOC_Os08g44280, LOC_Os08g44340, LOC_Os08g44470, LOC_Os08g44680, LOC_Os08g44770, LOC_Os08g44850, LOC_Os08g44950, LOC_Os08g45080, LOC_Os08g45180, LOC_Os09g00999, LOC_Os09g01000, LOC_Os09g01960, LOC_Os09g02700, LOC_Os09g02814, LOC_Os09g04160, LOC_Os09g04680, LOC_Os09g04730,
LOC_Os09g06499, LOC_Os09g06770, LOC_Os09g07460, LOC_Os09g07900, LOC_Os09g07920, LOC_Os09g08100, LOC_Os09g08430, LOC_Os09g09560, LOC_Os09g09650, LOC_Os09g09690, LOC_Os09g10010, LOC_Os09g10204, LOC_Os09g10274, LOC_Os09g10720, LOC_Os09g10760, LOC_Os09g11250, LOC_Os09g11460, LOC_Os09g12240, LOC_Os09g13870, LOC_Os09g13920, LOC_Os09g13940, LOC_Os09g15044, LOC_Os09g15480, LOC_Os09g16280, LOC_Os09g16330,
LOC_Os09g16714, LOC_Os09g16760, LOC_Os09g17146, LOC_Os09g17152, LOC_Os09g17190, LOC_Os09g17580, LOC_Os09g17740, LOC_Os09g19750, LOC_Os09g19910, LOC_Os09g19920, LOC_Os09g19952, LOC_Os09g19970, LOC_Os09g20000, LOC_Os09g20010, LOC_Os09g20024, LOC_Os09g20220, LOC_Os09g20579, LOC_Os09g20660, LOC_Os09g20900, LOC_Os09g20930, LOC_Os09g20990, LOC_Os09g21689, LOC_Os09g21710, LOC_Os09g21770, LOC_Os09g22440,
LOC_Os09g22505, LOC_Os09g23160, LOC_Os09g23334, LOC_Os09g23350, LOC_Os09g23360, LOC_Os09g23370, LOC_Os09g23894, LOC_Os09g25060, LOC_Os09g25290, LOC_Os09g25310, LOC_Os09g25314, LOC_Os09g25320, LOC_Os09g25720, LOC_Os09g25850, LOC_Os09g25900, LOC_Os09g26170, LOC_Os09g26340, LOC_Os09g26400, LOC_Os09g26420, LOC_Os09g26660, LOC_Os09g26780, LOC_Os09g26960, LOC_Os09g27010, LOC_Os09g27030, LOC_Os09g27080,
LOC_Os09g27330, LOC_Os09g27410, LOC_Os09g27700, LOC_Os09g27960, LOC_Os09g28060, LOC_Os09g28160, LOC_Os09g28220, LOC_Os09g28440, LOC_Os09g28750, LOC_Os09g28850, LOC_Os09g28910, LOC_Os09g29130, LOC_Os09g29310, LOC_Os09g29380, LOC_Os09g29510, LOC_Os09g29690, LOC_Os09g30300, LOC_Os09g30340, LOC_Os09g30414, LOC_Os09g30478, LOC_Os09g30486, LOC_Os09g30490, LOC_Os09g31000, LOC_Os09g31040, LOC_Os09g31080,
LOC_Os09g31120, LOC_Os09g31260, LOC_Os09g31400, LOC_Os09g31454, LOC_Os09g31470, LOC_Os09g31478, LOC_Os09g31970, LOC_Os09g32050, LOC_Os09g32080, LOC_Os09g32169, LOC_Os09g32240, LOC_Os09g32330, LOC_Os09g32510, LOC_Os09g32526, LOC_Os09g32680, LOC_Os09g32760, LOC_Os09g32952, LOC_Os09g32960, LOC_Os09g33530, LOC_Os09g33559, LOC_Os09g33670, LOC_Os09g33780, LOC_Os09g33790, LOC_Os09g33800, LOC_Os09g33820,
LOC_Os09g33860, LOC_Os09g33950, LOC_Os09g33970, LOC_Os09g34100, LOC_Os09g34140, LOC_Os09g34230, LOC_Os09g34340, LOC_Os09g34850, LOC_Os09g34860, LOC_Os09g34910, LOC_Os09g35010, LOC_Os09g35030, LOC_Os09g35680, LOC_Os09g35690, LOC_Os09g35780, LOC_Os09g35810, LOC_Os09g35920, LOC_Os09g35970, LOC_Os09g36100, LOC_Os09g36120, LOC_Os09g36220, LOC_Os09g36270, LOC_Os09g36290, LOC_Os09g36320, LOC_Os09g36350,
LOC_Os09g36440, LOC_Os09g36450, LOC_Os09g36830, LOC_Os09g36860, LOC_Os09g36990, LOC_Os09g37100, LOC_Os09g37180, LOC_Os09g37230, LOC_Os09g37280, LOC_Os09g37480, LOC_Os09g37976, LOC_Os09g38020, LOC_Os09g38030, LOC_Os09g38040, LOC_Os09g38070, LOC_Os09g38110, LOC_Os09g38130, LOC_Os09g38320, LOC_Os09g38510, LOC_Os09g38540, LOC_Os09g38550, LOC_Os09g38560, LOC_Os09g38660, LOC_Os09g38670, LOC_Os09g38740,
LOC_Os09g38910, LOC_Os09g38920, LOC_Os09g39380, LOC_Os09g39410, LOC_Os09g39440, LOC_Os09g39550, LOC_Os09g39650, LOC_Os09g39780, LOC_Os10g01060, LOC_Os10g01100, LOC_Os10g02040, LOC_Os10g02630, LOC_Os10g03850, LOC_Os10g03855, LOC_Os10g05970, LOC_Os10g05980, LOC_Os10g05990, LOC_Os10g06000, LOC_Os10g06130, LOC_Os10g07420, LOC_Os10g07450, LOC_Os10g10500, LOC_Os10g12750, LOC_Os10g13810, LOC_Os10g13914,
LOC_Os10g14011, LOC_Os10g14180, LOC_Os10g16974, LOC_Os10g17280, LOC_Os10g17740, LOC_Os10g17790, LOC_Os10g19910, LOC_Os10g19970, LOC_Os10g20240, LOC_Os10g20250, LOC_Os10g20350, LOC_Os10g20510, LOC_Os10g21230, LOC_Os10g21266, LOC_Os10g21268, LOC_Os10g21310, LOC_Os10g21396, LOC_Os10g21418, LOC_Os10g21560, LOC_Os10g21670, LOC_Os10g21940, LOC_Os10g22330, LOC_Os10g22590, LOC_Os10g22960, LOC_Os10g23220,
LOC_Os10g23310, LOC_Os10g23900, LOC_Os10g25170, LOC_Os10g25230, LOC_Os10g25290, LOC_Os10g25400, LOC_Os10g25570, LOC_Os10g25674, LOC_Os10g25830, LOC_Os10g25900, LOC_Os10g26150, LOC_Os10g26570, LOC_Os10g26680, LOC_Os10g26990, LOC_Os10g27174, LOC_Os10g27340, LOC_Os10g28050, LOC_Os10g28080, LOC_Os10g28200, LOC_Os10g28230, LOC_Os10g28240, LOC_Os10g28350, LOC_Os10g30080, LOC_Os10g30150, LOC_Os10g30600,
LOC_Os10g30750, LOC_Os10g31000, LOC_Os10g31460, LOC_Os10g31780, LOC_Os10g31830, LOC_Os10g31850, LOC_Os10g31950, LOC_Os10g32400, LOC_Os10g32520, LOC_Os10g32550, LOC_Os10g32680, LOC_Os10g33040, LOC_Os10g33130, LOC_Os10g33170, LOC_Os10g33290, LOC_Os10g33350, LOC_Os10g33660, LOC_Os10g33800, LOC_Os10g33855, LOC_Os10g34020, LOC_Os10g34480, LOC_Os10g34520, LOC_Os10g34710, LOC_Os10g34730, LOC_Os10g34740,
LOC_Os10g34920, LOC_Os10g35040, LOC_Os10g35070, LOC_Os10g35370, LOC_Os10g35380, LOC_Os10g35630, LOC_Os10g35670, LOC_Os10g35770, LOC_Os10g35810, LOC_Os10g35820, LOC_Os10g35870, LOC_Os10g36000, LOC_Os10g36030, LOC_Os10g36060, LOC_Os10g36200, LOC_Os10g36260, LOC_Os10g36400, LOC_Os10g36650, LOC_Os10g37210, LOC_Os10g37240, LOC_Os10g37340, LOC_Os10g37350, LOC_Os10g37400, LOC_Os10g37500, LOC_Os10g37570,
LOC_Os10g37630, LOC_Os10g37760, LOC_Os10g37830, LOC_Os10g38040, LOC_Os10g38080, LOC_Os10g38140, LOC_Os10g38206, LOC_Os10g38580, LOC_Os10g38630, LOC_Os10g38740, LOC_Os10g38780, LOC_Os10g39120, LOC_Os10g39140, LOC_Os10g39220, LOC_Os10g39420, LOC_Os10g39520, LOC_Os10g39660, LOC_Os10g39760, LOC_Os10g39770, LOC_Os10g39810, LOC_Os10g39920, LOC_Os10g40360, LOC_Os10g40480, LOC_Os10g40570, LOC_Os10g40590,
LOC_Os10g40720, LOC_Os10g40730, LOC_Os10g41020, LOC_Os10g41230, LOC_Os10g41330, LOC_Os10g41340, LOC_Os10g41400, LOC_Os10g41490, LOC_Os10g41520, LOC_Os10g41550, LOC_Os10g41560, LOC_Os10g41710, LOC_Os10g42190, LOC_Os10g42250, LOC_Os10g42420, LOC_Os10g42540, LOC_Os10g42610, LOC_Os10g42620, LOC_Os10g42690, LOC_Os10g42710, LOC_Os10g42840, LOC_Os10g42860, LOC_Os10g42940, LOC_Os11g01040, LOC_Os11g01300,
LOC_Os11g01380, LOC_Os11g01490, LOC_Os11g01530, LOC_Os11g01570, LOC_Os11g01740, LOC_Os11g02080, LOC_Os11g02150, LOC_Os11g02240, LOC_Os11g02290, LOC_Os11g02300, LOC_Os11g02320, LOC_Os11g02350, LOC_Os11g02379, LOC_Os11g02389, LOC_Os11g02424, LOC_Os11g02440, LOC_Os11g02480, LOC_Os11g03060, LOC_Os11g03370, LOC_Os11g03380, LOC_Os11g03420, LOC_Os11g03550, LOC_Os11g03910, LOC_Os11g04670, LOC_Os11g05050,
LOC_Os11g05170, LOC_Os11g05290, LOC_Os11g05410, LOC_Os11g05690, LOC_Os11g05810, LOC_Os11g05860, LOC_Os11g05990, LOC_Os11g06440, LOC_Os11g06720, LOC_Os11g06740, LOC_Os11g06770, LOC_Os11g06890, LOC_Os11g06930, LOC_Os11g07020, LOC_Os11g07600, LOC_Os11g07670, LOC_Os11g07680, LOC_Os11g07916, LOC_Os11g08380, LOC_Os11g09180, LOC_Os11g09979, LOC_Os11g10130, LOC_Os11g10290, LOC_Os11g10470, LOC_Os11g11490,
LOC_Os11g13570, LOC_Os11g13820, LOC_Os11g13890, LOC_Os11g13980, LOC_Os11g14140, LOC_Os11g14190, LOC_Os11g14220, LOC_Os11g14544, LOC_Os11g16280, LOC_Os11g16310, LOC_Os11g16330, LOC_Os11g16924, LOC_Os11g18947, LOC_Os11g19100, LOC_Os11g19250, LOC_Os11g20170, LOC_Os11g24060, LOC_Os11g24070, LOC_Os11g25160, LOC_Os11g25780, LOC_Os11g26190, LOC_Os11g26780, LOC_Os11g26790, LOC_Os11g26860, LOC_Os11g27799,
LOC_Os11g28470, LOC_Os11g28480, LOC_Os11g29140, LOC_Os11g29290, LOC_Os11g29500, LOC_Os11g29870, LOC_Os11g30360, LOC_Os11g30430, LOC_Os11g30560, LOC_Os11g30760, LOC_Os11g31060, LOC_Os11g31090, LOC_Os11g31650, LOC_Os11g31890, LOC_Os11g31900, LOC_Os11g31940, LOC_Os11g32500, LOC_Os11g33030, LOC_Os11g33120, LOC_Os11g34270, LOC_Os11g34360, LOC_Os11g34440, LOC_Os11g34940, LOC_Os11g35020, LOC_Os11g35350,
LOC_Os11g35420, LOC_Os11g35870, LOC_Os11g36190, LOC_Os11g36200, LOC_Os11g36340, LOC_Os11g36440, LOC_Os11g36740, LOC_Os11g37230, LOC_Os11g37640, LOC_Os11g37900, LOC_Os11g37950, LOC_Os11g38010, LOC_Os11g38330, LOC_Os11g38520, LOC_Os11g38790, LOC_Os11g39220, LOC_Os11g40070, LOC_Os11g40140, LOC_Os11g40410, LOC_Os11g41140, LOC_Os11g41150, LOC_Os11g41600, LOC_Os11g41820, LOC_Os11g41875, LOC_Os11g42350,
LOC_Os11g42500, LOC_Os11g42550, LOC_Os11g42989, LOC_Os11g43320, LOC_Os11g44310, LOC_Os11g44330, LOC_Os11g44415, LOC_Os11g44630, LOC_Os11g44940, LOC_Os11g44950, LOC_Os11g45890, LOC_Os11g46960, LOC_Os11g47510, LOC_Os11g47520, LOC_Os11g47530, LOC_Os11g47560, LOC_Os11g47570, LOC_Os11g47580, LOC_Os11g47610, LOC_Os11g47760, LOC_Os11g47809, LOC_Os11g47820, LOC_Os11g47840, LOC_Os11g48040, LOC_Os12g01530,
LOC_Os12g01560, LOC_Os12g01760, LOC_Os12g02040, LOC_Os12g02200, LOC_Os12g02250, LOC_Os12g02260, LOC_Os12g02300, LOC_Os12g02310, LOC_Os12g02370, LOC_Os12g02570, LOC_Os12g02589, LOC_Os12g02660, LOC_Os12g02750, LOC_Os12g02760, LOC_Os12g03060, LOC_Os12g03730, LOC_Os12g03740, LOC_Os12g03810, LOC_Os12g04020, LOC_Os12g04150, LOC_Os12g04440, LOC_Os12g04934, LOC_Os12g05000, LOC_Os12g05050, LOC_Os12g05110,
LOC_Os12g05230, LOC_Os12g05440, LOC_Os12g06220, LOC_Os12g06260, LOC_Os12g06410, LOC_Os12g06440, LOC_Os12g06490, LOC_Os12g06510, LOC_Os12g06620, LOC_Os12g06670, LOC_Os12g07190, LOC_Os12g07220, LOC_Os12g07550, LOC_Os12g07580, LOC_Os12g07710, LOC_Os12g07780, LOC_Os12g08130, LOC_Os12g08230, LOC_Os12g08260, LOC_Os12g08550, LOC_Os12g08564, LOC_Os12g08730, LOC_Os12g08760, LOC_Os12g08770, LOC_Os12g08810,
LOC_Os12g09540, LOC_Os12g09570, LOC_Os12g09590, LOC_Os12g09620, LOC_Os12g10320, LOC_Os12g10720, LOC_Os12g10730, LOC_Os12g10740, LOC_Os12g10750, LOC_Os12g11830, LOC_Os12g12170, LOC_Os12g12880, LOC_Os12g13400, LOC_Os12g13640, LOC_Os12g13674, LOC_Os12g14070, LOC_Os12g14540, LOC_Os12g15400, LOC_Os12g16720, LOC_Os12g17430, LOC_Os12g17600, LOC_Os12g17880, LOC_Os12g18110, LOC_Os12g18560, LOC_Os12g18880,
LOC_Os12g19381, LOC_Os12g21700, LOC_Os12g21710, LOC_Os12g22090, LOC_Os12g23200, LOC_Os12g23280, LOC_Os12g24020, LOC_Os12g24490, LOC_Os12g24530, LOC_Os12g25090, LOC_Os12g25660, LOC_Os12g25690, LOC_Os12g26220, LOC_Os12g26290, LOC_Os12g26690, LOC_Os12g26880, LOC_Os12g27930, LOC_Os12g28015, LOC_Os12g28590, LOC_Os12g29400, LOC_Os12g29550, LOC_Os12g29670, LOC_Os12g29740, LOC_Os12g30030, LOC_Os12g31780,
LOC_Os12g31850, LOC_Os12g32230, LOC_Os12g32240, LOC_Os12g32250, LOC_Os12g32284, LOC_Os12g32580, LOC_Os12g33020, LOC_Os12g35320, LOC_Os12g35610, LOC_Os12g35640, LOC_Os12g35940, LOC_Os12g36020, LOC_Os12g36110, LOC_Os12g36194, LOC_Os12g36210, LOC_Os12g36680, LOC_Os12g36830, LOC_Os12g36850, LOC_Os12g36910, LOC_Os12g37060, LOC_Os12g37410, LOC_Os12g37430, LOC_Os12g37590, LOC_Os12g37650, LOC_Os12g37870,
LOC_Os12g37900, LOC_Os12g37910, LOC_Os12g37960, LOC_Os12g38000, LOC_Os12g38010, LOC_Os12g38051, LOC_Os12g38250, LOC_Os12g38270, LOC_Os12g38360, LOC_Os12g38400, LOC_Os12g38640, LOC_Os12g38910, LOC_Os12g39310, LOC_Os12g39320, LOC_Os12g39630, LOC_Os12g39860, LOC_Os12g40180, LOC_Os12g40750, LOC_Os12g40890, LOC_Os12g40900, LOC_Os12g41140, LOC_Os12g41250, LOC_Os12g41490, LOC_Os12g41700, LOC_Os12g41810,
LOC_Os12g41820, LOC_Os12g42090, LOC_Os12g42230, LOC_Os12g42280, LOC_Os12g42420, LOC_Os12g42430, LOC_Os12g42850, LOC_Os12g42876, LOC_Os12g42980, LOC_Os12g43490, LOC_Os12g43510, LOC_Os12g43750, LOC_Os12g43930, LOC_Os12g43950, LOC_Os12g44000, LOC_Os12g44020, LOC_Os12g44150, LOC_Os12g44320, LOC_Os12g44380

Plant Ontology: PO:0006025
